# tRNA demethylase activity

Organism: Canis lupus familiaris
Source: Gene Ontology annotations
Aspect: molecular function
Evidence codes: IEA electronic annotation

Catalysis of the removal of a methyl group from one or more positions within a tRNA molecule.

Genes annotated directly (2):
- ALKBH1 (alkB homolog 1, histone H2A dioxygenase): enables, IEA
- ALKBH7 (alkB homolog 7): enables, IEA

Identifier: GO:1990984
Parent terms: is a oxidative RNA demethylase activity; is a catalytic activity, acting on a tRNA
